Organism: Homo sapiens
Source: DIANA-TarBase v9

Targets supported by HITS-CLIP (23):
- CBL (Cbl proto-oncogene)
- FLNC (filamin C)
- LRP12 (LDL receptor related protein 12)
- PIGQ (phosphatidylinositol glycan anchor biosynthesis class Q)
- VCPIP1 (valosin containing protein interacting protein 1)
- WDR47 (WD repeat domain 47)
- RPL13A (ribosomal protein L13a)
- PGK1 (phosphoglycerate kinase 1)
- MYLIP (myosin regulatory light chain interacting protein)
- IRS2 (insulin receptor substrate 2)
- NONO (non-POU domain containing octamer binding)
- EIF4G3 (eukaryotic translation initiation factor 4 gamma 3)
- MYCBP2 (MYC binding protein 2)
- PNMA1 (PNMA family member 1)
- HIPK3 (homeodomain interacting protein kinase 3)
- LRRC4C (leucine rich repeat containing 4C)
- YWHAG (tyrosine 3-monooxygenase/tryptophan 5-monooxygenase activation protein gamma)
- NSD3 (nuclear receptor binding SET domain protein 3)
- KIF2A (kinesin family member 2A)
- NAV1 (neuron navigator 1)
- RBM22 (RNA binding motif protein 22)
- TNPO1 (transportin 1)
- CMIP (c-Maf inducing protein)

microRNA: hsa-miR-3059-3p
